GO term: iron-sulfur cluster binding
Species: Candida parapsilosis CDC317
Database: Gene Ontology annotations
Description: Binding to an iron-sulfur cluster, a combination of iron and sulfur atoms.
Identifier: GO:0051536
Synonyms: Fe/S binding; iron sulfur cluster binding; iron sulphur cluster binding; iron-sulphur cluster binding
Parent terms: is a metal cluster binding
Child terms with annotated genes: 2 iron, 2 sulfur cluster binding (10); 4 iron, 4 sulfur cluster binding (9)
Aspect: molecular function
Evidence codes: IEA electronic annotation

Genes annotated directly: enables, IEA (20):
ECM17, YAH1, CPAR2_303810, DRE2, ISA2, FESUR1, ISA1, CPAR2_406010, CPAR2_601380, GLT1, LAB5, CPAR2_200690, CPAR2_500230, CPAR2_213000, COX15, SDH2, CPAR2_701960, ISU1, ELP3, CPAR2_213180

Further genes annotated to more specific terms (12):
- ACO1 (aconitate hydratase)
- ACO2 (aconitate hydratase)
- AFL1 (inositol polyphosphate kinase)
- CPAR2_402730 (uncharacterized protein)
- CPAR2_800270 (uncharacterized protein)
- CPAR2_801570 (uncharacterized protein)
- GRX3 (monothiol glutaredoxin)
- HEM15 (ferrochelatase)
- LEU1 (3-isopropylmalate dehydratase)
- LYS4 (homoaconitate hydratase)
- NDH51 (Ndh51p)
- RIP1 (ubiquinol--cytochrome-c reductase catalytic subunit)
